GO term: mitochondrial RNA metabolic process
Species: Dictyostelium discoideum
Database: Gene Ontology annotations
Description: The chemical reactions and pathways involving RNA transcribed from the mitochondrial genome and occurring in the mitochondrion.
Identifier: GO:0000959
Parent terms: is a RNA metabolic process
Child terms with annotated genes: mitochondrial RNA catabolic process (2); mitochondrial RNA processing (14); mitochondrial transcription (1); transcription initiation at mitochondrial promoter (1); tRNA aminoacylation for mitochondrial protein translation (3); mitochondrial mRNA processing (1); mitochondrial tRNA processing (12); mitochondrial RNA modification (5)
Aspect: biological process
Evidence codes: IEA electronic annotation

Genes annotated directly (1):
- DDB_G0282101 (hypothetical protein): involved in, IEA

Further genes annotated to more specific terms (19):
- DDB_G0275625 (hypothetical protein)
- DDB_G0276531 (hypothetical protein)
- DDB_G0276633 (hypothetical protein)
- DDB_G0277337 (beta-lactamase family protein)
- DDB_G0278937 (hypothetical protein)
- DDB_G0279743 (hypothetical protein)
- DDB_G0286199 (hypothetical protein)
- DDB_G0287079 (hypothetical protein)
- DDB_G0288027 (hypothetical protein)
- DDB_G0288137 (mitochondrial glycoprotein family member)
- DDB_G0289183 (hypothetical protein)
- DDB_G0289461 (endonuclease/exonuclease/phosphatase domain-containing protein)
- DDB_G0290623 (hypothetical protein)
- glyS (glycine-tRNA ligase)
- gtpbp3 (GTP-binding protein 3)
- mserS (serine-tRNA ligase)
- mtyrS (tyrosine-tRNA ligase)
- trmt5 (tRNA -methyltransferase)
- trmu (tRNA -methyltransferase)
